Gene set: PMC2564980__F5
Species: Homo sapiens
Database: Harmonizome dataset PFOCR Pathway Figure Associations 2023
Description: Genes with differential expression in the carcinoma and papillary adenocarcinoma tumors were assembled into distinct metabolic pathways (Pathway Figure Optical Character Recognition, )
Study: PMC2564980
Link: https://pfocr.wikipathways.org/figures/PMC2564980__F5.html
Set type: pathway

Genes (32):
- ACTA1 (actin alpha 1, skeletal muscle)
- AKT3 (AKT serine/threonine kinase 3)
- APC (APC regulator of Wnt signaling pathway)
- ATR (ATR checkpoint kinase)
- BMPR2 (bone morphogenetic protein receptor type 2)
- BRCA1 (BRCA1 DNA repair associated)
- BRCA2 (BRCA2 DNA repair associated)
- CDC42 (cell division cycle 42)
- EGFR (epidermal growth factor receptor)
- FST (follistatin)
- FZD8 (frizzled class receptor 8)
- FZD9 (frizzled class receptor 9)
- GBP2 (guanylate binding protein 2)
- GSK3B (glycogen synthase kinase 3 beta)
- H2AX (H2A.X variant histone)
- INHBA (inhibin subunit beta A)
- LAMA2 (laminin subunit alpha 2)
- LAMC1 (laminin subunit gamma 1)
- MAP3K7 (mitogen-activated protein kinase kinase kinase 7)
- NCSTN (nicastrin)
- NOTCH1 (notch receptor 1)
- PSEN1 (presenilin 1)
- PTK2 (protein tyrosine kinase 2)
- SMAD1 (SMAD family member 1)
- SMAD3 (SMAD family member 3)
- SMAD4 (SMAD family member 4)
- SRC (SRC proto-oncogene, non-receptor tyrosine kinase)
- TCF4 (transcription factor 4)
- TGFB1 (transforming growth factor beta 1)
- THBS1 (thrombospondin 1)
- WNT2B (Wnt family member 2B)
- WNT5B (Wnt family member 5B)
